chondrocyte
Homo sapiens, Harmonizome dataset TISSUES Text-mining Tissue Protein Expression Evidence Scores

Cartilage cells. They make the structural components of cartilage. (BRENDA Tissue and Enzyme Source Ontology, BTO_0000249)

Set type: tissue
Association: protein-tissue associations from automated text-mining of biomedical literature
Measurement: association by text-mining

Genes (722):
ACAN, MMP13, SOX9, COL2A1, IHH, COL10A1, MMP3, ADAMTS5, ADAMTS4, BMP2, IL1B, RUNX2, PTHLH, ADAMTS3, IGF1, COMP, TGFB1, MMP1, ALPL, FGFR3, ALPG, ALPP, BMP7, PTH, TIMP1,
PRG4, MATN1, FGF2, SOX6, FN1, TGFB3, SOX5, CD44, CNMD, MIA, BGLAP, DCN, IL1A, IVD, FGF1, MATN3, BMP6, TNF, CCN2, GDF5, BGN, SPP1, FMOD, SP7, PTGS2,
MMP9, COL11A2P1, COL1A1, COL11A2, BMP4, THY1, CHI3L1, OSM, CASP3, EXT2, CILP, TGFB2, IBSP, JUN, VCAN, MMP2, PTH1R, SRY, HAPLN1, TIMP3, EXT1, ITGA10, COL9A1, CHAD, MMP14,
NOG, CD34, SPARC, MGP, BMP3, HIF1A, PCNA, ANXA5, TNC, INS, PLCL1, FRZB, FGF18, COL1A2, HAS2, TRPS1, SLC26A2, DDR2, PTGES, PTCH1, SMAD2, NOS2, PLA2G1B, IL6, WNT9A,
MMP8, TNFRSF11B, COL9A2, VEGFA, ACP3, ANKH, CCN6, AKT1, UCMA, IGFBP3, B3GAT3, FGFR1, TIMP2, IL1RN, GDF6, FGFR2, DKK1, CHI3L2, CILP2, MAPK8, GLI1, NPPC, MUL1, DNTT, WNT3A,
GLI3, CTSB, SHOX, GAPDH, VDR, PLAA, ENPP1, UXS1, TGFBR2, SHH, MCAM, GALNS, GLB1, CTSK, SMAD3, FGF9, MATN4, BAX, GLI2, BMPR1A, SERPINH1, WNT5A, DLX5, COL11A1, SMAD6,
BHLHE41, ADAMTS7, IGFBP2, PPARG, PRELP, FOS, ADAMTS9, SDC3, ADAMTS1, SIRT1, NES, COL6A1, STAT1, NFKBIA, RUNX3, LEP, CCND1, ADAMTS12, NOTCH1, EPAS1, CHRD, XYLT1, EPYC, TNMD, COL27A1,
UGDH, IFT88, IGFBP5, BMP5, NPR2, MAPK14, MAPK3, TP53, ITGB1, OGN, SMAD7, SMAD4, PAX1, SMAD5, ZNF470, CCN4, ITGA5, HOXC8, PTN, CTSS, LUM, NANOG, LOC102724852, ESR1, TRPV4,
ATF2, SFRP1, HTRA1, VCL, SUMF1, CRELD2, MSX2, ZNF155, IGF2, BMPR2, PLG, RUNX1, SOX2, CALCA, ARSB, BHLHE40, WWP2, MMP10, S100A11, VCAM1, HSPA4, BMPR1B, ZNF780B, ELN, GDF7,
TNFSF11, CRTAC1, AXIN2, CASP8, HDAC4, CREB1, ITGA1, CCN1, LECT2, DYM, TWIST1, CCN3, MTFR1, BARX1, SOD2, MMP25, NELL1, SMURF2, SHOX2, TF, GHR, SLC2A1, HBA1, JAK2, DSEL,
LIN28A, CXCL12, EVC, SOST, MCRIP2, IGF1R, CASP9, IL17A, GDF2, HBA2, MMP12, TST, CYTL1, WNT5B, HYAL2, SMO, ARSJ, CDH2, LEF1, PRKG2, LTBP2, BTF3L4, TGM2, HOXD4, CAT,
ZNF384, ACTG1, MYOD1, BCAN, EGR1, P4HA1, TGM1, ALB, ANXA6, SMAD9, ITGA2, SDC4, MMP7, FOSL1, DYNC2I1, SEC23A, ACTB, FLNB, PTGER4, ICAM1, IL4, HNF4A, PDGFB, SCX, PKDCC,
XYLT2, NKX3-2, WNT7A, OLR1, FGF4, S100A4, CHST11, SLC2A6, TLR4, FGF23, PDIA3, NGFR, RFLNB, BCKDHA, MATN2, PANX3, AGER, GREM1, GCFC2, SRC, THBS3, GDF10, PAX9, PHOSPHO1, ANXA2,
S100A1, LOX, C1S, BCL2L1, CD151, LTBP3, ALX1, CSGALNACT1, CYP27B1, GPRASP3, STAT3, WDR5, CREB3L2, COL3A1, CCL2, MTOR, KLF4, CXCL1, LRP5, SDC2, NFAT5, FILIP1, HDAC9, MEF2C, NAMPT,
COXFA4L2, CD68, IGFBP1, POSTN, CAV1, UNCX, PTGDS, KLHL42, ESR2, CCL4, PTGS1, LAYN, HYAL1, SENP6, RFLNA, CALM1, ITGA3, ADAM15, ACVR1, SLC20A2, GADD45B, PAPSS2, WNT16, CEBPB, NR3C1,
LGALS3, CDKN1A, CALM2, CALM3, LEPR, IL18, TGFBR1, JUND, TWIST2, HAS1, GAS6, RAC3, THBS1, MECOM, WNT11, SLC2A9, RAC1, GUSB, SEC24D, ADAM10, HAS3, PLA2G2A, MAP2K3, SELENOV, COL9A3,
ODC1, SPCS3, DDIT3, PLAU, KLF10, CAPN2, NANOGP1, TNFRSF1A, PDCD5, ILK, CHST3, CASR, TMTC1, ASPN, HSP90AB1, IDUA, ADAMTS15, CDH11, SEBOX, HGD, BMP1, CD164, CDC42, MEPE, GJA1,
SUSD2, SPAM1, MAZ, ARPP21, TIMP4, IKBKB, FCGR1A, MELTF, TGFBI, ATF4, RCN3, TSPO, OTOR, TNFRSF1B, EVC2, HMGB1, DKK2, LYZ, MYCLP1, PHEX, SRSF5, CXCL8, CEBPD, ARID5A, CCL3,
TRAF6, FST, ELF3, ADAMTS16, CNNM1, TERT, MNX1, EIF2AK3, CSN1S1, VWF, DNAH8, CMKLR1, CDK4, UTP15, P4HA2, RARRES2, GPC4, PDGFRA, ARSH, FLT1, FARP1, DPPA5, NOTCH2NLA, LTBP1, NOTCH2,
LRP6, TAC1, ENO2, NR4A3, CXCR4, CITED2, CDK6, CCL5, BECN1, STC1, MYBPH, MRC2, S100G, GOLGB1, RELA, HDAC1, KIF3A, CHSY1, MAPK11, DCHS2, MXRA5, SMARCAL1, SP1, ELANE, P4HA3,
CCL8, FOXC2, MANF, CSF2, LEPROTL1, MAP3K5, SUFU, MMP17, ADAM12, MED12, FGF21, RB1, TLR2, GPC6, NGF, FZD2, CRTAP, XRCC5, MYD88, SEMA3A, SETDB1, AQP1, CCL20, DLK1, RCN2,
S100A8, CARD17P, PPARA, THBS2, HS6ST2, LDLR, IGFBP4, TGIF1, KDR, SPON1, ROR2, DECR1, PLA2G10, CTNNB1, ADAM17, FOXA3, ZDHHC13, MBTPS1, SULF2, ITM2A, LRR1, HSP90B1, ID1, MFAP2, EDA,
PANX2, CD47, CTSD, FSTL1, MIR217, NFATC2, P3H1, TET1, HMGB2, PRR4, FASLG, SERPINE1, SLC20A1, MUSTN1, B2M, PARP1, PXN, CBFB, SOCS2, SOCS3, S100B, PTPN11, PTPA, ARSG, RNASEH2A,
XBP1, MRAS, POU5F1, BAG1, S100A10, CLEC2D, WNT1, COL18A1, CDKN2A, NPTXR, GPC3, CHPF, ANXA1, PRG2, IL11, JAG1, S100A9, NPR3, FGFR4, SEC24C, MINPP1, HMOX1, FZD1, GIT1, LIFR,
TLR1, TGFA, JAK3, MFAP5, IGFBP6, POU5F1B, CXCL5, ANO6, COL5A1, FAM20B, LCN2, RARG, IL1R1, C1R, CXCL6, HHIP, CALCR, TCF4, GRN, SOX4, TMEM119, AHSG, IRS1, UBE2J1, E2F5,
WIF1, MYC, ADCY9, HDLBP, FABP4, ADAM8, INHBA, ADIPOR1, RARS1, EIF2S1, CDKN1C, RPL18, LIN52, TCF15, G6PD, ANO8, PLOD2, FOXA2, F2RL1, ALK, CRYAA, ARID1B, DIO2, LIN37, RPL31,
ALOX5, KTN1, SMURF1, MET, SLC35D1, GFAP, CREBBP, CTSL, DLL1, ANXA11, AZU1, KRT19, CSGALNACT2, SULF1, CD9, ANKRD37, MT1A, GPI, COL13A1, CAPNS1, MYOCD, MEX3C, CSK, ZBTB38, HS6ST3,
USHBP1, DAP3, HS6ST1, LOXL4, GDF1, GAGE12F, TNFRSF10C, CKM, CUL2, TNS1, ADAM23, YWHAG, CDC27, RND1, GPLD1, GAGE12I, MBOAT4, ADAM22, TICAM2, NUCB2, GSN, LOXL2, FZD7, TNFRSF10A, OR10A4,
LOXL1, LPAR2, IL9, AKT3, PYGB, PYGL, PYGM, SACS, GRIN2D, MARK3, HDAC6, DNAJB1, RACK1, PEBP1, SOCS1, HCK, DAD1, KAT2B, SERPINE2, ZHX2, GFER, CRHR2
